Organism: Homo sapiens
Source: miEAA, NPInter precursor

microRNAs (7):
- hsa-mir-181d
- hsa-mir-122
- hsa-mir-206
- hsa-mir-150
- hsa-mir-29c
- hsa-mir-448
- hsa-mir-6766

microRNA set: GAB1
